Organism: Homo sapiens
Source: Rat Genome Database disease ontology annotations
Evidence codes: EXP inferred from experiment; IAGP association of genotype and phenotype

Genes annotated directly (8):
- PTEN (phosphatase and tensin homolog): EXP from CTD PMID:9286463
- MT-TK (mitochondrially encoded tRNA lysine): IAGP from ClinVar PMID:12784281
- SPRED1 (sprouty related EVH1 domain containing 1): IAGP from ClinVar PMID:17704776
- SATB2 (SATB homeobox 2): IAGP from ClinVar PMID:25741868
- BAP1 (BRCA1 associated deubiquitinase 1): EXP from CTD PMID:25231345
- KMT2A (lysine methyltransferase 2A): IAGP from ClinVar PMID:25741868
- PIK3CA (phosphatidylinositol-4,5-bisphosphate 3-kinase catalytic subunit alpha): IAGP from ClinVar PMID:15016963; IAGP from ClinVar PMID:24033266
- HMGA2 (high mobility group AT-hook 2): IAGP PMID:7606786

Further genes annotated to more specific terms (4):
- ZDBF2 (zinc finger DBF-type containing 2)
- PIK3R1 (phosphoinositide-3-kinase regulatory subunit 1)
- GNA11 (G protein subunit alpha 11)
- PLAG1 (PLAG1 zinc finger)

Disease: lipoma
A cell type benign neoplasm that is composed of lipocytes.
Identifier: DOID:3315
Synonyms: atypical lipoma; atypical lipomas; benign lipomatous tumor; benign tumor of adipose tissue; Fatty Tumor; Hibernoma
Parent terms: is a cell type benign neoplasm; is a connective tissue benign neoplasm; is a Adipose Tissue Neoplasms
Child terms with annotated genes: CLOVES syndrome (3); Nasopalpebral Lipoma Coloboma Syndrome (1); Lipoblastoma (1)
